SIRT1 negatively regulates rRNA Expression
Homo sapiens, Harmonizome dataset Reactome Pathways 2014

Link: http://www.reactome.org/PathwayBrowser/#/R-HSA-427359
Set type: pathway

Genes (35):
- H2AC7 (H2A clustered histone 7)
- RRP8 (ribosomal RNA processing 8)
- H4C1 (H4 clustered histone 1)
- H2BC17 (H2B clustered histone 17)
- H2BC4 (H2B clustered histone 4)
- H2BC11 (H2B clustered histone 11)
- H2BC12L (H2B clustered histone 12 like)
- H2AC14 (H2A clustered histone 14)
- SIRT1 (sirtuin 1)
- TAF1B (TATA-box binding protein associated factor, RNA polymerase I subunit B)
- H2BC13 (H2B clustered histone 13)
- H3C1 (H3 clustered histone 1)
- H2BC12 (H2B clustered histone 12)
- SUV39H1 (SUV39H1 histone lysine methyltransferase)
- H3-3A (H3.3 histone A)
- TAF1D (TATA-box binding protein associated factor, RNA polymerase I subunit D)
- H2AX (H2A.X variant histone)
- TAF1A (TATA-box binding protein associated factor, RNA polymerase I subunit A)
- TBP (TATA-box binding protein)
- H2BC21 (H2B clustered histone 21)
- H2AC20 (H2A clustered histone 20)
- H2BC9 (H2B clustered histone 9)
- H2BC5 (H2B clustered histone 5)
- H2AZ1 (H2A.Z variant histone 1)
- H2AC4 (H2A clustered histone 4)
- H2AC18 (H2A clustered histone 18)
- TAF1C (TATA-box binding protein associated factor, RNA polymerase I subunit C)
- H2BC14 (H2B clustered histone 14)
- H2BC26 (H2B clustered histone 26)
- H2BC1 (H2B clustered histone 1)
- H2BC15 (H2B clustered histone 15)
- H2AC6 (H2A clustered histone 6)
- H3C15 (H3 clustered histone 15)
- H2BC3 (H2B clustered histone 3)
- H2AB1 (H2A.B variant histone 1)
